Set: Skeletal dysplasia orofacial anomalies
Species: Homo sapiens
Database: Enrichr library Rare Diseases AutoRIF Gene Lists
Set type: genes associated with a disease
Resource: https://amp.pharm.mssm.edu/geneshot/

Genes (28):
- EVC2 (EvC ciliary complex subunit 2)
- SMO (smoothened, frizzled class receptor)
- COL9A2 (collagen type IX alpha 2 chain)
- COL11A1 (collagen type XI alpha 1 chain)
- PRKAR1A (protein kinase cAMP-dependent type I regulatory subunit alpha)
- LEF1 (lymphoid enhancer binding factor 1)
- PRKACA (protein kinase cAMP-activated catalytic subunit alpha)
- PTH (parathyroid hormone)
- PCNA (proliferating cell nuclear antigen)
- COL11A2 (collagen type XI alpha 2 chain)
- FUZ (fuzzy planar cell polarity protein)
- OSCAR (osteoclast associated Ig-like receptor)
- DKK2 (dickkopf Wnt signaling pathway inhibitor 2)
- COL2A1 (collagen type II alpha 1 chain)
- GLI1 (GLI family zinc finger 1)
- FGF8 (fibroblast growth factor 8)
- EFNB1 (ephrin B1)
- IHH (Indian hedgehog signaling molecule)
- RUNX2 (RUNX family transcription factor 2)
- EDA (ectodysplasin A)
- COL9A3 (collagen type IX alpha 3 chain)
- SCD (stearoyl-CoA desaturase)
- HP (haptoglobin)
- EVC (EvC ciliary complex subunit 1)
- COL9A1 (collagen type IX alpha 1 chain)
- PTCH1 (patched 1)
- GLI3 (GLI family zinc finger 3)
- RELA (RELA proto-oncogene, NF-kB subunit)
